Organism: Homo sapiens
Source: Probes & Drugs

Targets (5):
- KCNH2 (potassium voltage-gated channel subfamily H member 2): biochemical pActivity 4.11
- SIGMAR1 (sigma receptor chaperone 1): biochemical pActivity 6.31
- S1PR5 (sphingosine-1-phosphate receptor 5): agonist; biochemical pActivity 8.24; cellular pActivity 8.24
- S1PR1 (sphingosine-1-phosphate receptor 1): agonist; biochemical pActivity 6.44; cellular pActivity 6.44
- HTR2A (5-hydroxytryptamine receptor 2A): biochemical pActivity 5.34

Compound: A 971432
